Microphthalmia/Coloboma 7
Homo sapiens, Rat Genome Database disease ontology annotations

Identifier: DOID:9002999
Synonyms: Isolated Microphthalmia with Coloboma 7; MCOPC7; MCOPCB7
Parent terms: is a Isolated Microphthalmia with Coloboma
Evidence codes: IAGP association of genotype and phenotype

Genes annotated directly (1):
- ABCB6 (ATP binding cassette subfamily B member 6 (LAN blood group)): IAGP from ClinVar; IAGP from OMIM; IAGP from ClinVar PMID:25741868; 1 more
